Pathway: TP53 Regulates Transcription of Death Receptors and Ligands
Species: Rattus norvegicus
Database: Reactome, Enrichment Map gene sets
Identifier: 10186647
Note: members projected from human orthologs

Genes (2):
- Igfbp3 (insulin-like growth factor binding protein 3)
- Tmem219 (transmembrane protein 219)
